microRNA set: histone methyltransferase activity (H4-K20 specific)
Species: Homo sapiens
Database: miEAA, miRPathDB GO Molecular function mature

microRNAs (4):
- hsa-miR-27a-3p
- hsa-miR-3184-5p
- hsa-miR-423-5p
- hsa-miR-502-5p
